extracellular matrix constituent secretion (GO:0070278)
Rattus norvegicus, miEAA, GO Annotations indirect mature

microRNAs (5):
rno-miR-133a-3p, rno-miR-133b-3p, rno-miR-208a-3p, rno-miR-26b-5p, rno-miR-30c-5p
